sensitive to chaetoglobosin D
Schizosaccharomyces pombe, PomBase single-locus phenotype annotations

A phenotype observed in the vegetative growth phase of the life cycle in which cells show increased sensitivity to chaetoglobosin D. Cells stop growing (and may die) at a concentration of chaetoglobosin D that allows wild type cells to grow.

Identifier: FYPO:0007561
Synonyms: hypersensitive to chaetoglobosin D; sensitive to chaetoglobosin D during vegetative growth
Parent terms: is a increased sensitivity to chemical during vegetative growth

Genes whose perturbation gives this phenotype (1):
- act1 (actin): cps8-188 (amino_acid_mutation, Not assayed or wild type, cell growth assay) PMID:32313168
